ionotropic glutamate receptor signaling pathway
Homo sapiens, Gene Ontology annotations

The series of molecular signals initiated by glutamate binding to a glutamate receptor on the surface of the target cell, followed by the movement of ions through a channel in the receptor complex, and ending with the regulation of a downstream cellular process, e.g. transcription.

Identifier: GO:0035235
Synonyms: ionotropic glutamate receptor signalling pathway
Parent terms: is a glutamate receptor signaling pathway; is a ligand-gated ion channel signaling pathway
Child terms with annotated genes: NMDA selective glutamate receptor signaling pathway (7); AMPA selective glutamate receptor signaling pathway (5)
Aspect: biological process
Evidence codes: IBA biological aspect of ancestor; IDA direct assay; IEA electronic annotation; IMP mutant phenotype; ISS sequence or structural similarity; NAS non-traceable author statement

Genes annotated directly (8):
- GRIA1 (glutamate ionotropic receptor AMPA type subunit 1): involved in, NAS PMID:30872532
- GRIA2 (glutamate ionotropic receptor AMPA type subunit 2): involved in, IDA PMID:20614889; NAS PMID:30872532
- GRIN1 (glutamate ionotropic receptor NMDA type subunit 1): involved in, IMP PMID:28228639; NAS PMID:34321660; NAS PMID:36309015; NAS PMID:36959261; 2 more
- GRIN2B (glutamate ionotropic receptor NMDA type subunit 2B): involved in, NAS PMID:34321660; ISS
- GRIN2C (glutamate ionotropic receptor NMDA type subunit 2C): involved in, NAS PMID:36309015
- GRIN2D (glutamate ionotropic receptor NMDA type subunit 2D): involved in, NAS PMID:36959261; IEA
- GRIN3A (glutamate ionotropic receptor NMDA type subunit 3A): involved in, IBA
- GRIN3B (glutamate ionotropic receptor NMDA type subunit 3B): involved in, ISS; IBA

Genes annotated directly: involved in, IEA (9):
- GRIA3 (glutamate ionotropic receptor AMPA type subunit 3)
- GRIA4 (glutamate ionotropic receptor AMPA type subunit 4)
- GRID1 (glutamate ionotropic receptor delta type subunit 1)
- GRID2 (glutamate ionotropic receptor delta type subunit 2)
- GRIK1 (glutamate ionotropic receptor kainate type subunit 1)
- GRIK2 (glutamate ionotropic receptor kainate type subunit 2)
- GRIK3 (glutamate ionotropic receptor kainate type subunit 3)
- GRIK4 (glutamate ionotropic receptor kainate type subunit 4)
- GRIK5 (glutamate ionotropic receptor kainate type subunit 5)

Genes annotated directly: involved in, ISS (6):
GRIN2A, PTK2B, CPEB4, CLN3, APP, CDK5R1

Complexes and other annotated entities (22):
- GluA1-GluA2 AMPA receptor complex: involved in, NAS PMID:30872532
- GluK1 glutamate ionotropic kainate-type receptor complex: involved in, IEA
- GLUK1-GLUK2 glutamate ionotropic kainate-type receptor complex: involved in, IEA
- GLUK1-GLUK2-GLUK3-GLUK4 glutamate ionotropic kainate-type receptor complex: involved in, IEA
- GLUK1-GLUK2-GLUK3-GLUK5 glutamate ionotropic kainate-type receptor complex: involved in, IEA
- GLUK1-GLUK2-GLUK4 glutamate ionotropic kainate-type receptor complex: involved in, IEA
- GLUK1-GLUK2-GLUK5 glutamate ionotropic kainate-type receptor complex: involved in, IEA
- GLUK1-GLUK3 glutamate ionotropic kainate-type receptor complex: involved in, IEA
- GLUK1-GLUK3-GLUK4 glutamate ionotropic kainate-type receptor complex: involved in, IEA
- GLUK1-GLUK3-GLUK5 glutamate ionotropic kainate-type receptor complex: involved in, IEA
- GLUK1-GLUK4 glutamate ionotropic kainate-type receptor complex: involved in, IEA
- GLUK1-GLUK5 glutamate ionotropic kainate-type receptor complex: involved in, IEA
- GluK2 glutamate ionotropic kainate-type receptor complex: involved in, IEA
- GLUK2-GLUK3 glutamate ionotropic kainate-type receptor complex: involved in, IEA
- GLUK2-GLUK4 glutamate ionotropic kainate-type receptor complex: involved in, IEA
- GLUK2-GLUK5 glutamate ionotropic kainate-type receptor complex: involved in, IEA
- GLUK3-GLUK4 glutamate ionotropic kainate-type receptor complex: involved in, IEA
- GLUK3-GLUK5 glutamate ionotropic kainate-type receptor complex: involved in, IEA
- NMDA receptor complex, GluN1-GluN2A-GluN2B: involved in, ISS
- NMDA receptor complex, GluN1-GluN2B: involved in, NAS PMID:34321660
- NMDA receptor complex, GluN1-GluN2C: involved in, NAS PMID:36309015
- NMDA receptor complex, GluN1-GluN2D: involved in, NAS PMID:36959261

Further genes annotated to more specific terms (8):
- NLGN1 (neuroligin 1)
- MEF2C (myocyte enhancer factor 2C)
- NRXN1 (neurexin 1)
- SHANK1 (SH3 and multiple ankyrin repeat domains 1)
- RASD1 (ras related dexamethasone induced 1)
- CAPN1 (calpain 1)
- ADRB2 (adrenoceptor beta 2)
- DLG4 (discs large MAGUK scaffold protein 4)
